# ZNF491 (zinc finger protein 491)

Organism: Homo sapiens
Source: ChEA3 tissue library, circulatory
Content: genes co-expressed with the factor in samples of this tissue

Co-expressed genes (300):
CDH11, SHC3, TPST1, EXT2, FAT1, GRIA3, ARHGEF25, BBS9, COPB2, KRT8P46, ITFG1, ZNF132, TMED7-TICAM2, ZNF671, ERLIN2, SEC23A, PRICKLE2, TMEM117, PDZRN3, IGF2R, SLC30A5, TRIM32, ALDH18A1, NOTCH2, BIVM-ERCC5,
TIGD2, PTGFR, ATRN, STAT2, P4HA1, CLTCL1, TMED10, HSD17B4, CALHM5, SLC9A7, CDH2, OR13E1P, SEMA3C, MANBA, GPRASP2, SLC2A10, IFT70A, UST, SERPINH1, ELP1, HDLBP, KCTD16, FBN1, SMYD3, NUDT12,
ATP2C1, GLRB, PPP1R3C, WIPI1, ARHGEF40, HEATR5A, PCYOX1, CYP2U1, VPS41, ANTXR2, TBC1D19, PTPN13, KIRREL1, FKBP10, FKBP9, EMILIN1, PTPRN, EXT1, MCC, TRIM2, C6orf89, B3GNT9, ADAMTS12, ENPP7P12, FAN1,
NTN3, GOPC, THBS2, ZNF625-ZNF20, RP11-458D21.5, XYLT1, GPC6, RIMKLBP2, SEL1L, BAMBI, AMIGO2, ACOX2, PANX1, LRP11, BBS12, CALU, IFNWP19, PCDHGB5, VPS50, GJA1, TP53BP1, ATP8B2, PTPRS, SCN2A, POGLUT2,
NAP1L3, SLC22A17, PREPL, ENTPD4, STT3B, IFNE, TRAK2, ZNF560, NIPAL3, OR7E12P, ZNF607, ZNF616, DSE, RAB3GAP1, PCDHA7, AC090094.1, TWIST1, MRC2, OBSL1, GALNT5, TBL2, SIL1, ACTG1P18, PTK7, EHD3,
RP11-170N16.2, CCDC89, RPS6KC1, ENPP7P1, DDR2, ROBO1, LAMA1, STXBP5, ARL1, ACO1, PLXNA1, DYNC2H1, IFNA1, IGSF8, USO1, ARMC9, COL6A3, MME, PKD2, PCDHGB4, RP11-467J12.3, CPS1, IFNA13, FAM114A1, TGFBI,
DZIP1, GLG1, COG6, ZSCAN20, TM9SF2, ENTPD7, ARSI, CCDC136, RP11-403I13.4, ATMIN, TLN2, SLC22A3, PAPPA, C3orf18, FRRS1, CA12, HEPH, RP11-111K18.1, RP11-616K22.1, ZBTB47, ZSCAN23, PGM3, TRIM61, TXNDC15, HIBADH,
IARS1, NSF, PLPP7, PRKCI, HAND2, MAGED4B, AC007389.1, TBC1D23, ANXA6, SV2A, TIGD6, DNAI3, CNIH3, SIPA1L1, HTR7, GFM2, LRP4, MBOAT2, ARMCX1, PRSS12, PCDHA6, HPS5, RP11-40B20.1, EDIL3, VCAN,
MAP1A, CPA4, COL5A2, EID1, SLC22A13, COPG1, GNPTAB, JRKL, ADH5, ADAM9, TK2, RP11-296O14.2, SARDH, URI1, AL109923.1, VWA8, PJA1, ATP10D, HOXD13, ADAM12, SLC39A6, PCDHGB1, TAS1R3, DPP4, TRPC1,
HSD17B6, TENM4, PRKG1, GLT8D1, LRP1, RP11-395C17.1, ITGB5, FAP, PPFIBP2, STRADB, HHIPL1, SLC9D1, YIPF5, RECK, PGRMC1, EXOC4, EPG5, RP11-439M15.1, GALNT2, SNX25, SETD7, EDA2R, HFE, ZFYVE9, ERCC6,
ATP13A3, ADCY7, ST6GALNAC5, PKD1, XYLT2, CHPF, ITGA4, RAB10, SNX19, ADAMTS2, FRS2, AC006195.2, RP11-231C18.3, CDK14, LRRC37A15P, RNF20, GALNT10, ZIK1, FZD7, HLCS, AGA, RP11-1236K1.8, RXFP4, VPS45, P4HA2,
BMPER, NEO1, SLC35B3, LGALS3BP, SNX30, PARG, EVC, IFT172, NPTN, LMAN1, AQP11, AC004945.1, CTD-2110K23.1, CLDN12, EARS2, TMED7, ZNF211, MCFD2, ITM2BP1, ZNF69, ZDHHC7, PIGK, KIFAP3, DZIP1L, TTC12
